Compounds and their targets, DGIdb
Organism: Homo sapiens

ACT-660602: CXCR3 (inhibitor; GuideToPharmacology)
HYPOGLAUCIN A: CXCR3 (inhibitor; GuideToPharmacology)
KALLSTROEMIN D: CXCR3 (inhibitor; GuideToPharmacology)
NBI-74330: CXCR3 (inhibitor; GuideToPharmacology)
ACT-777991: CXCR3 (inhibitor; GuideToPharmacology)
DURAMYCIN: CXCR3 (inhibitor; GuideToPharmacology)
DIOSCIN: CXCR3 (inhibitor; GuideToPharmacology); SLCO1B3 (DTC); NFKBIA (DTC)
KRH-3955: CXCR4 (DTC)
SPERMINE BIS-1-NAPG: CXCR4 (DTC)
SPERMINE BIS-2-NAPG: CXCR4 (DTC)
SPERMINE TRIS-1-NAPG: CXCR4 (DTC)
GSK812397: CXCR4 (DTC)
SPERMINE TRIS-2-NAPG: CXCR4 (DTC)
CXCR4 ANTAGONIST USL311: CXCR4 (TTD)
LY-2624587: CXCR4 (TTD)
ALX-0651: CXCR4 (TTD)
CTCE-0214: CXCR4 (TTD)
PF-06747143: CXCR4 (TTD)
JVS-100: CXCR4 (TdgClinicalTrial)
CXCL12-(1-17): CXCR4 (agonist; GuideToPharmacology)
CXCL12γ: CXCR4 (agonist; GuideToPharmacology)
CXCL12δ: CXCR4 (agonist; GuideToPharmacology)
CXCL12φ: CXCR4 (agonist; GuideToPharmacology)
X4-HIV-1 GP120: CXCR4 (agonist; GuideToPharmacology)
CXCL12-(1-9) DIMER: CXCR4 (agonist; GuideToPharmacology)
CXCL122 (DIMER): CXCR4 (agonist; GuideToPharmacology)
CXCL12ε: CXCR4 (agonist; GuideToPharmacology)
[125I]CXCL12β (HUMAN): CXCR4 (agonist; GuideToPharmacology)
CXCL12H25R (MONOMER): CXCR4 (agonist; GuideToPharmacology)
[125I]CXCL12α (HUMAN): CXCR4 (agonist; GuideToPharmacology)
CXCL12-(1-9): CXCR4 (agonist; GuideToPharmacology)
CXCL12β: CXCR4 (agonist; GuideToPharmacology)
ULOCUPLUMAB: CXCR4 (antibody, inhibitor; ChEMBL, GuideToPharmacology, TTD, TdgClinicalTrial)
MAVORIXAFOR: CXCR4 (inhibitor; ChEMBL, DTC, GuideToPharmacology, TTD, TdgClinicalTrial)
BALIXAFORTIDE: CXCR4 (inhibitor; ChEMBL, GuideToPharmacology, TTD)
MOTIXAFORTIDE: CXCR4 (inhibitor; ChEMBL, GuideToPharmacology, TTD, TdgClinicalTrial)
CTCE-9908: CXCR4 (inhibitor; ChEMBL, TTD)
MSX-122: CXCR4 (inhibitor; ChEMBL, TTD, TdgClinicalTrial)
BURIXAFOR: CXCR4 (inhibitor; ChEMBL, TTD, TdgClinicalTrial)
SDF-1, 1-9[P2G] DIMER: CXCR4 (inhibitor; GuideToPharmacology)
